# PD179911

Organism: Homo sapiens
Source: Probes & Drugs

Targets (16):
- GABRP (gamma-aminobutyric acid type A receptor subunit pi): biochemical pActivity 5.95
- GABRD (gamma-aminobutyric acid type A receptor subunit delta): biochemical pActivity 5.95
- GABRA6 (gamma-aminobutyric acid type A receptor subunit alpha6): biochemical pActivity 5.95
- GABRA1 (gamma-aminobutyric acid type A receptor subunit alpha1): biochemical pActivity 5.95
- GABRQ (gamma-aminobutyric acid type A receptor subunit theta): biochemical pActivity 5.95
- GABRE (gamma-aminobutyric acid type A receptor subunit epsilon): biochemical pActivity 5.95
- GABRA4 (gamma-aminobutyric acid type A receptor subunit alpha4): biochemical pActivity 5.95
- GABRA2 (gamma-aminobutyric acid type A receptor subunit alpha2): biochemical pActivity 5.95
- GABRG3 (gamma-aminobutyric acid type A receptor subunit gamma3): biochemical pActivity 5.95
- GABRG2 (gamma-aminobutyric acid type A receptor subunit gamma2): biochemical pActivity 5.95
- GABRA3 (gamma-aminobutyric acid type A receptor subunit alpha3): biochemical pActivity 5.95
- GABRA5 (gamma-aminobutyric acid type A receptor subunit alpha5): biochemical pActivity 5.95
- GABRB1 (gamma-aminobutyric acid type A receptor subunit beta1): biochemical pActivity 5.95
- GABRG1 (gamma-aminobutyric acid type A receptor subunit gamma1): biochemical pActivity 5.95
- GABRB3 (gamma-aminobutyric acid type A receptor subunit beta3): biochemical pActivity 5.95
- GABRB2 (gamma-aminobutyric acid type A receptor subunit beta2): biochemical pActivity 5.95
